FBN2 (Homo sapiens): relations recorded in MSigDB transcription factor motif sets

FBN2 has its expression controlled by CEBPA; FOXO4; SOX9; SP1; SRY; STAT3.